Organism: Homo sapiens
Source: HGNC gene groups

Members (4):
- RUVBL1 (RuvB like AAA ATPase 1)
- RPAP3 (RNA polymerase II associated protein 3)
- PIH1D1 (PIH1 domain containing 1)
- RUVBL2 (RuvB like AAA ATPase 2)

Gene group: R2TP complex
References: PMID:21925213, PMID:24918336, PMID:24794838.
Identifier: HGNC group 1401
Parent terms: subgroup of PAQosome
